Organism: Homo sapiens
Source: Harmonizome dataset DisGeNET Gene-Disease Associations
Set type: disease
Association: gene-disease associations curated from genetic association studies
Measurement: genetic association by data aggregation from genome-wide association and other genetic association studies

Genes (8):
CARD8, COL11A1, COL2A1, CRP, IL1B, MEFV, NLRP3, SPAG7

Gene set: Periodic Fever, Aphthous Stomatitis, Pharyngitis, Adenitis Syndrome
Link: https://www.disgenet.org/browser/0/1/0/C4082167
